# islet cell tumor

Organism: Saccharomyces cerevisiae S288C
Source: Alliance of Genome Resources disease annotations
Evidence codes: IEA electronic annotation

A pancreatic cancer that is located in the pancreatic islet cells.

Associated genes (2):
- CAK1 (cyclin-dependent protein kinase-activating kinase CAK1): marker via orthology, IEA based on CDK4 (Hsa)
- KEX2 (kexin KEX2): marker via orthology, IEA based on Pcsk1 (Rno)

Further genes annotated to more specific terms (3):
VVS1, MGT1, VPS73

Identifier: DOID:1799
Synonyms: endocrine pancreas cancer; islet cell neoplasm; islet cell tumour; islet of Langerhans tumor; malignant pancreatic endocrine tumor; malignant pancreatic endocrine tumour
Parent terms: is a neuroendocrine tumor; is a pancreatic cancer; is a Pancreatic Neoplasms
Child terms with annotated genes: pancreatic endocrine carcinoma (3); non-functioning pancreatic endocrine tumor (1)
